Organism: Homo sapiens
Source: miEAA, GO Annotations indirect mature

microRNAs (8):
- hsa-miR-1-3p
- hsa-miR-122-5p
- hsa-miR-16-5p
- hsa-miR-30a-5p
- hsa-miR-339-5p
- hsa-miR-423-3p
- hsa-miR-92a-3p
- hsa-miR-93-3p

microRNA set: succinate-CoA ligase complex (ADP-forming) (GO:0009361)
